Organism: Homo sapiens
Source: KEA3, HIPPIE library
Content: binding partners from HIPPIE

Interacting proteins (101):
- A2ML1 (alpha-2-macroglobulin like 1)
- ADH7 (alcohol dehydrogenase 7 (class IV), mu or sigma polypeptide)
- BAG6 (BAG cochaperone 6)
- C8orf33 (chromosome 8 open reading frame 33)
- CA14 (carbonic anhydrase 14)
- CALML3 (calmodulin like 3)
- CCDC8 (coiled-coil domain containing 8 subunit of 3M complex)
- CD244 (CD244 molecule)
- CD274 (CD274 molecule)
- CD4 (CD4 molecule)
- CD7 (CD7 molecule)
- CD79B (CD79b molecule)
- CD83 (CD83 molecule)
- CDH1 (cadherin 1)
- CDIPT (CDP-diacylglycerol--inositol 3-phosphatidyltransferase)
- CDSN (corneodesmosin)
- CHRM3 (cholinergic receptor muscarinic 3)
- COXFA4 (cytochrome c oxidase associated subunit FA4)
- CRYAB (crystallin alpha B)
- DSC2 (desmocollin 2)
- DSG1 (desmoglein 1)
- ECM1 (extracellular matrix protein 1)
- EGLN3 (egl-9 family hypoxia inducible factor 3)
- ESR2 (estrogen receptor 2)
- EVPL (envoplakin)
- FAM174A (family with sequence similarity 174 member A)
- FLG (filaggrin)
- FN1 (fibronectin 1)
- FOXL1 (forkhead box L1)
- HAL (histidine ammonia-lyase)
- HARS1 (histidyl-tRNA synthetase 1)
- HLA-B (major histocompatibility complex, class I, B)
- ILK (integrin linked kinase)
- INPP5E (inositol polyphosphate-5-phosphatase E)
- ITGA4 (integrin subunit alpha 4)
- IVL (involucrin)
- JUP (junction plakoglobin)
- KLK5 (kallikrein related peptidase 5)
- KLK7 (kallikrein related peptidase 7)
- LCK (LCK proto-oncogene, Src family tyrosine kinase)
- LORICRIN (loricrin cornified envelope precursor protein)
- MED20 (mediator complex subunit 20)
- MED4 (mediator complex subunit 4)
- MKI67 (marker of proliferation Ki-67)
- MRPL1 (mitochondrial ribosomal protein L1)
- MRPL44 (mitochondrial ribosomal protein L44)
- MTNR1B (melatonin receptor 1B)
- NDUFAF4 (NADH:ubiquinone oxidoreductase complex assembly factor 4)
- NEFH (neurofilament heavy chain)
- NEURL4 (neuralized E3 ubiquitin protein ligase 4)
- NPY2R (neuropeptide Y receptor Y2)
- NTRK1 (neurotrophic receptor tyrosine kinase 1)
- OCRL (OCRL inositol polyphosphate-5-phosphatase)
- OPRM1 (opioid receptor mu 1)
- PIK3C2A (phosphatidylinositol-4-phosphate 3-kinase catalytic subunit type 2 alpha)
- PIK3C2B (phosphatidylinositol-4-phosphate 3-kinase catalytic subunit type 2 beta)
- PIK3C2G (phosphatidylinositol-4-phosphate 3-kinase catalytic subunit type 2 gamma)
- PIK3R1 (phosphoinositide-3-kinase regulatory subunit 1)
- PIK3R2 (phosphoinositide-3-kinase regulatory subunit 2)
- PIK3R3 (phosphoinositide-3-kinase regulatory subunit 3)
- PIP5K1A (phosphatidylinositol-4-phosphate 5-kinase type 1 alpha)
- PIP5K1B (phosphatidylinositol-4-phosphate 5-kinase type 1 beta)
- PIP5K1C (phosphatidylinositol-4-phosphate 5-kinase type 1 gamma)
- PITPNA (phosphatidylinositol transfer protein alpha)
- PLBD1 (phospholipase B domain containing 1)
- PLCB1 (phospholipase C beta 1)
- PLCB2 (phospholipase C beta 2)
- PLCB3 (phospholipase C beta 3)
- PLCB4 (phospholipase C beta 4)
- PLCD1 (phospholipase C delta 1)
- PLCD3 (phospholipase C delta 3)
- PLCD4 (phospholipase C delta 4)
- PLCG1 (phospholipase C gamma 1)
- PLCG2 (phospholipase C gamma 2)
- POF1B (POF1B actin binding protein)
- PPP3CB (protein phosphatase 3 catalytic subunit beta)
- PPP3CC (protein phosphatase 3 catalytic subunit gamma)
- RGS20 (regulator of G protein signaling 20)
- RNASE7 (ribonuclease A family member 7)
- RNF123 (ring finger protein 123)
- S100A9 (S100 calcium binding protein A9)
- SBSN (suprabasin)
- SDC2 (syndecan 2)
- SDR9C7 (short chain dehydrogenase/reductase family 9C member 7)
- SERPINA12 (serpin family A member 12)
- SERPINB13 (serpin family B member 13)
- SERPINB2 (serpin family B member 2)
- SERPINB7 (serpin family B member 7)
- SORT1 (sortilin 1)
- STRN4 (striatin 4)
- SYNCRIP (synaptotagmin binding cytoplasmic RNA interacting protein)
- SYNJ1 (synaptojanin 1)
- SYNJ2 (synaptojanin 2)
- TGM1 (transglutaminase 1)
- TGOLN2 (trans-golgi network protein 2)
- TNNT1 (troponin T1, slow skeletal type)
- TRIM25 (tripartite motif containing 25)
- TUBA1A (tubulin alpha 1a)
- TYMP (thymidine phosphorylase)
- UBR4 (ubiquitin protein ligase E3 component n-recognin 4)
- VCAM1 (vascular cell adhesion molecule 1)

Kinase: PI4KA (phosphatidylinositol 4-kinase alpha)
